Organism: Homo sapiens
Source: miEAA, miRTarBase mature

microRNAs (3):
- hsa-miR-335-5p
- hsa-miR-1-3p
- hsa-miR-615-3p

microRNA set: CCDC180
